Organism: Dictyostelium discoideum
Source: Gene Ontology annotations
Aspect: molecular function
Evidence codes: IEA electronic annotation

Genes annotated directly: enables, IEA (7):
- DDB_G0270778 (hypothetical protein)
- DDB_G0285501 (hypothetical protein)
- DDB_G0287671 (hypothetical protein)
- DDB_G0284409 (hypothetical protein)
- DDB_G0275385 (hypothetical protein)
- DDB_G0281783 (hypothetical protein)
- phyA (prolyl 4-hydroxylase)

GO term: L-ascorbic acid binding
Binding to L-ascorbic acid, (2R)-2-[(1S)-1,2-dihydroxyethyl]-4-hydroxy-5-oxo-2,5-dihydrofuran-3-olate; L-ascorbic acid is vitamin C and has co-factor and anti-oxidant activities in many species.
Identifier: GO:0031418
Synonyms: L-ascorbate binding; vitamin C binding
Parent terms: is a vitamin binding; is a carboxylic acid binding; is a monosaccharide binding; is a heterocyclic compound binding
